protein lysine deacetylase activity
Xenopus laevis, Gene Ontology annotations

Catalysis of the reaction: Removal of an acetyl group from a lysine residue in a protein.

Identifier: GO:0033558
Synonyms: protein deacetylase activity
Parent terms: is a deacetylase activity; is a catalytic activity, acting on a protein
Child terms with annotated genes: histone deacetylase activity (20)
Aspect: molecular function
Evidence codes: IEA electronic annotation; ISS sequence or structural similarity

Genes annotated directly (4):
- hdac1.L (histone deacetylase 1 L homeolog): enables, ISS; IEA
- hdac3.S (histone deacetylase 3 S homeolog): enables, ISS; IEA
- hdac1.S (histone deacetylase 1 S homeolog): enables, ISS; IEA
- hdac8.L (histone deacetylase 8 L homeolog): enables, IEA

Further genes annotated to more specific terms (16):
hdac5.L hdac9.L hdac7.S sirt7.L hdac7.L hdac6.L hdac4.S hdac2.S hdac9.S sirt6.S sirt1.L hdac5.S sirt1.S hdac4.L hdac2.L sirt6.L
